Organism: Homo sapiens
Source: miEAA, miRWalk GO mature

microRNAs (138):
hsa-miR-1226-5p, hsa-miR-28-5p, hsa-miR-93-3p, hsa-miR-30d-5p, hsa-miR-375-3p, hsa-miR-148a-3p, hsa-miR-148b-5p, hsa-miR-200b-3p, hsa-miR-186-5p, hsa-miR-140-3p, hsa-miR-185-5p, hsa-miR-214-3p, hsa-miR-199a-5p, hsa-miR-21-5p, hsa-miR-27a-3p, hsa-miR-373-3p, hsa-miR-423-3p, hsa-miR-145-5p, hsa-miR-26b-5p, hsa-miR-29a-3p, hsa-miR-146b-5p, hsa-miR-103a-3p, hsa-miR-1296-5p, hsa-let-7f-5p, hsa-miR-98-5p,
hsa-miR-324-5p, hsa-miR-378a-3p, hsa-miR-132-3p, hsa-miR-10a-5p, hsa-miR-128-3p, hsa-miR-766-3p, hsa-miR-320b, hsa-miR-125a-5p, hsa-miR-30e-5p, hsa-miR-19a-3p, hsa-miR-196a-5p, hsa-miR-27b-3p, hsa-let-7i-5p, hsa-miR-9-5p, hsa-miR-192-5p, hsa-miR-744-5p, hsa-miR-15a-5p, hsa-miR-328-3p, hsa-miR-143-3p, hsa-miR-30e-3p, hsa-miR-30a-5p, hsa-miR-200a-3p, hsa-miR-20a-5p, hsa-miR-96-5p, hsa-miR-181a-5p,
hsa-miR-330-5p, hsa-miR-23a-5p, hsa-miR-141-3p, hsa-miR-361-5p, hsa-miR-342-3p, hsa-miR-25-3p, hsa-miR-34a-5p, hsa-miR-29c-3p, hsa-miR-335-5p, hsa-miR-203a-3p, hsa-let-7a-5p, hsa-miR-92b-3p, hsa-miR-33a-5p, hsa-miR-1-3p, hsa-miR-92a-3p, hsa-miR-106b-5p, hsa-miR-18a-3p, hsa-miR-124-3p, hsa-miR-122-5p, hsa-miR-99a-5p, hsa-miR-92a-1-5p, hsa-miR-877-5p, hsa-miR-663a, hsa-miR-590-3p, hsa-miR-320a-3p,
hsa-miR-423-5p, hsa-miR-155-5p, hsa-miR-139-5p, hsa-miR-769-3p, hsa-miR-31-5p, hsa-let-7b-5p, hsa-miR-23b-3p, hsa-miR-18a-5p, hsa-miR-200c-3p, hsa-miR-193b-3p, hsa-miR-24-3p, hsa-let-7g-5p, hsa-miR-484, hsa-miR-7-5p, hsa-miR-497-5p, hsa-miR-29b-3p, hsa-miR-760, hsa-miR-101-3p, hsa-miR-425-5p, hsa-miR-296-3p, hsa-miR-1226-3p, hsa-miR-182-5p, hsa-miR-149-5p, hsa-miR-26a-5p, hsa-miR-16-5p,
hsa-miR-195-5p, hsa-miR-146a-5p, hsa-miR-30a-3p, hsa-miR-30b-5p, hsa-miR-19b-3p, hsa-miR-218-5p, hsa-miR-210-3p, hsa-miR-100-5p, hsa-miR-483-5p, hsa-miR-181b-5p, hsa-let-7i, hsa-miR-221-3p, hsa-miR-223-3p, hsa-miR-34b-5p, hsa-miR-151a-5p, hsa-miR-222-3p, hsa-miR-1229-3p, hsa-miR-421, hsa-miR-105-5p, hsa-miR-615-3p, hsa-miR-324-3p, hsa-let-7c-5p, hsa-miR-15b-5p, hsa-miR-346, hsa-miR-503-5p,
hsa-miR-93-5p, hsa-miR-215-5p, hsa-miR-151a-3p, hsa-miR-30c-5p, hsa-miR-424-5p, hsa-miR-769-5p, hsa-miR-17-5p, hsa-miR-340-5p, hsa-miR-106a-5p, hsa-miR-1287-5p, hsa-miR-199a-3p, hsa-miR-374b-5p, hsa-miR-125b-5p

microRNA set: GO0002224 toll like receptor signaling pathway
